PRKAA2 (protein kinase AMP-activated catalytic subunit alpha 2)
Homo sapiens, KEA3, HIPPIE library

Content: binding partners from HIPPIE

Interacting proteins (109):
PRKAB2 AIMP2 PRKAG2 PRKAA2 HSCB STK11 PPM1F RFX6 PRKAB1 HAT1 CTNNA3 DFFA KIF24 PSMD11 ACACA PRKAG1 SMC1A KIFC3 ULK1 PARS2 FNIP1 GFPT1 TCF4 KRTAP10-3 TMOD1
HSP90AB1 CTNNB1 RPTOR DNAJB1 G6PC2 GYS1 MYOZ1 SH3PXD2A PPM1E RBPMS ULK2 G6PC1 GLI1 RELA CCNB1IP1 SNW1 AAVS1 GYG1 PRKAA1 DNMT1 NONO APPBP2 EEF2K MLF2 ZBTB8A
PIK3CG PFKFB2 BRCA1 USP10 BAIAP2L1 VPS52 UBE2I G3BP1 HNRNPL PRKAG3 MAP3K5 NIPSNAP1 FOS AMOT HNF4A TFAP2A PPM1A ABI2 MAP3K6 PPARGC1A HSP90AA1 CREB1 ACACB KCTD1 STIM2
PPARG NECAB2 PKM CENPU CAMKK2 RBBP7 RB1CC1 HOMEZ ZNF397 TRIP6 SREBF1 LEP WWP1 AGL MAST3 USHBP1 STAT3 TRIM14 NRAP L3MBTL3 TSC22D4 FLCN INSR NUTM1 C19orf47
TLE5 HMBOX1 FAS PCK1 STIM1 IRS1 DCLRE1C EPM2A NOS3
